cerebellar hyplasia/atrophy, epilepsy, and global developmental delay
Rattus norvegicus, Rat Genome Database disease ontology annotations

A syndrome with a cerebellar malformation as a major feature characterized by cerebellar hypoplasia, bilateral retinal pigmentary changes, intellectual disability that can range from mild to moderate and pronounced language development delay. It presents with early developmental delay, central and peripheral non-progressive visual impairment or asymptomatic retinal changes, hypotonia, non-progressive ataxia and nystagmus.

Identifier: DOID:0070339
Synonyms: ISOLATED CEREBELLAR HYPOPLASIA/AGENESIS; OXR1-RELATED CONDITION
Parent terms: is a cerebellar hypoplasia; is a syndrome
Evidence codes: ISO sequence orthology

Genes annotated directly (1):
- Oxr1 (oxidation resistance 1): ISO from OMIM; ISO from ClinVar PMID:25741868
